# PD168470

Organism: Homo sapiens
Source: Probes & Drugs

Targets (4):
- BCHE (butyrylcholinesterase): covalent; biochemical pActivity 5.19
- ACHE (acetylcholinesterase (Yt blood group)): biochemical pActivity 4.76
- MAOA (monoamine oxidase A): biochemical pActivity 5.1
- MAOB (monoamine oxidase B): biochemical pActivity 5.12
